Gene set: 16103064-Table2
Species: Homo sapiens
Database: Harmonizome dataset GeneSigDB Published Gene Signatures
Study: PMID:16103064
Link: http://genesigdb.org/genesigdb/signaturedetail.jsp?signatureId=16103064-Table2
Set type: PubMedID
Association: gene-PubMedID associations by PubMedID of publication reporting gene signature
Measurement: association by data aggregation

Genes (11):
SPOCK1, HMGCS1, TXNIP, PLIN2, VIM, ID3, KRT13, GLRX, IVL, TSPAN12, CDH2
